Organism: Homo sapiens
Source: GeneSigDB
Tissue: Brain
Study organism: Human
Platform: affy_U133A
Source paper: PMID 16397228, Table11

Genes (14):
ADM CDK1 CENPF CENPU COL4A1 COL4A2 FCGBP MET NDC80 NUSAP1 PBK RRM2 TOP2A TYMS

Signature: Brain_Tso06_15genes
Table 1. Shared GAGs expressed at higher levels in both primary and secondary glioblastomas compared with astrocytomas NOTE: Analysis was based on a cutoff of a 2.5-fold increase in relative expression (P < 0.05) in glioblastomas compared with astrocytomas.
